Gene set: MP_DECREASED_LUNG_COMPLIANCE
Species: Mus musculus
Database: MSigDB 2026.2.Mm, Mammalian Phenotype Ontology
Description: reduced ability of the lung to distend in response to pressure without disruption, usually expressed as the unit volume of change in the lung per unit of pressure
Exact source: MP:0010896

Members (16):
- Abcg5 (ATP binding cassette subfamily G member 5)
- Ada (adenosine deaminase)
- Adamts2 (ADAM metallopeptidase with thrombospondin type 1 motif 2)
- Adamts7 (ADAM metallopeptidase with thrombospondin type 1 motif 7)
- Aqp5 (aquaporin 5)
- Cav1 (caveolin 1, caveolae protein)
- Cby1 (chibby family member 1, beta catenin antagonist)
- Clock (clock circadian regulator)
- Ednra (endothelin receptor type A)
- Gfi1b (growth factor independent 1B)
- Gtf2ird1 (general transcription factor II I repeat domain-containing 1)
- Pamr1 (peptidase domain containing associated with muscle regeneration 1)
- Sftpb (surfactant associated protein B)
- Tpsg1 (tryptase gamma 1)
- Zim1 (zinc finger, imprinted 1)
- Zscan10 (zinc finger and SCAN domain containing 10)
